Organism: Mus musculus
Source: miEAA, GO Annotations indirect mature

microRNAs (7):
- mmu-miR-139-5p
- mmu-miR-181a-5p
- mmu-miR-1912-3p
- mmu-miR-1934-5p
- mmu-miR-3112-5p
- mmu-miR-376b-3p
- mmu-miR-5135

microRNA set: monocyte extravasation (GO:0035696)
